# Nucleic acid: binding: zinc finger

Organism: Caenorhabditis elegans
Source: WormCat

Genes (136):
- zfyv-19 (FYVE-type domain-containing protein)
- C01H6.3 (C2H2-type domain-containing protein)
- ztf-28 (C2H2-type domain-containing protein)
- F43E2.1 (Poly(A) RNA polymerase mitochondrial-like central palm domain-containing protein)
- znf-622 (C2H2-type domain-containing protein)
- F33A8.4 (CTCHY-type domain-containing protein)
- K11D2.4 (C2H2-type domain-containing protein)
- Y22D7AL.16 (C2H2-type domain-containing protein)
- npp-27 (C3HC-type domain-containing protein)
- K09A11.1 (BED-type domain-containing protein)
- znf-207 (BED-type domain-containing protein)
- F38C2.7 (C3H1-type domain-containing protein)
- sut-2 (Zinc finger CCCH domain-containing protein 14)
- ztf-18 (C2H2-type domain-containing protein)
- T08G5.7 (C2H2-type domain-containing protein)
- F21D5.9 (C2H2-type domain-containing protein)
- znf-236 (C2H2-type domain-containing protein)
- F56D1.1 (Putative zinc finger protein F56D1.1)
- W03F9.1 (ZPR1 jelly-roll domain-containing protein;Zinc finger protein ZPR1 homolog)
- ZK177.3 (C2H2-type domain-containing protein)
- mstr-2 (Ubiquitin-like domain-containing protein)
- M03D4.4 (C2H2-type domain-containing protein)
- zhit-2 (HIT-type domain-containing protein)
- lin-38 (C2H2-type domain-containing protein)
- lin-15B (Protein lin-15B)
- ztf-11 (Zinc finger protein ztf-11)
- C02F5.12 (Putative zinc finger protein C02F5.12)
- gei-13 (Gex-3-interacting protein 13)
- Y71A12B.8 (C2H2-type domain-containing protein)
- sem-4 (Spalt-like protein sem-4)
- spr-3 (Suppressor of presenilin protein 3)
- ztf-29 (C2H2-type domain-containing protein)
- lin-15A (Protein lin-15A)
- C06E2.1 (GYF domain-containing protein)
- lsl-1 (C2H2-type domain-containing protein)
- lsy-27 (Zinc finger protein lsy-27)
- ztf-20 (C2H2-type domain-containing protein)
- ztf-25 (C2H2-type domain-containing protein)
- C10A4.1 (HAT C-terminal dimerization domain-containing protein)
- plp-2 (DUF3467 domain-containing protein)
- zchc-1A (Zinc finger C2HC domain-containing protein zchc-1A)
- moe-3 (CCCH-type zinc finger protein moe-3)
- ztf-27 (C2H2-type domain-containing protein)
- tag-273 (LIM zinc-binding domain-containing protein)
- D1044.6 (uncharacterized protein)
- prdm-14 (PR/SET domain)
- sel-13 (Zinc finger protein 830)
- C46E10.8 (C2H2-type domain-containing protein)
- F26A10.2 (C2H2-type domain-containing protein)
- ztf-22 (C2H2-type domain-containing protein)
- znf-474 (C2HC/C3H-type domain-containing protein)
- lir-3 (Transcription factor lir-3)
- mnm-2 (Zinc finger protein mnm-2)
- ccch-3 (C3H1-type domain-containing protein)
- F59E12.9 (TFIIS central domain-containing protein)
- arch-1 (Protein archease-like)
- ztf-23 (C2H2-type domain-containing protein)
- ZK930.2 (C4H2-type domain-containing protein)
- W02D7.6 (C2H2-type domain-containing protein)
- Y48G1C.6 (HTH CENPB-type domain-containing protein)
- saeg-1 (Suppressor of activated egl-4 protein 1)
- zhit-1 (HIT-type domain-containing protein)
- lin-13 (Zinc finger protein lin-13)
- btbz-2 (BTB domain-containing protein)
- F27D4.4 (Zinc finger CCCH domain-containing protein 15 homolog)
- Y25C1A.8 (Zinc finger Ran-binding domain-containing protein 2)
- K11D12.12 (C2H2-type domain-containing protein)
- F44E2.7 (Putative zinc finger protein F44E2.7)
- zhit-3 (Box C/D snoRNA protein 1)
- egrh-3 (C2H2-type domain-containing protein)
- ZK686.5 (Putative zinc finger protein ZK686.5)
- klu-1 (C2H2-type domain-containing protein)
- Y43E12A.2 (3CxxC-type domain-containing protein)
- sws-1 (SWIM-type domain-containing protein)
- C53D6.6 (HAT C-terminal dimerization domain-containing protein)
- F58G1.2 (C2H2-type domain-containing protein)
- tra-4 (Zinc finger protein tra-4)
- Y56A3A.28 (C2H2-type domain-containing protein)
- ztf-14 (C2H2-type domain-containing protein)
- K10B3.1 (Small EDRK-rich factor-like N-terminal domain-containing protein)
- Y5F2A.4 (C2H2-type domain-containing protein)
- F21A9.2 (C2H2-type domain-containing protein)
- snu-23 (Putative zinc finger matrin-type protein snu-23)
- mep-1 (MOG interacting and ectopic P-granules protein 1)
- sdz-12 (Zinc finger protein sdz-12)
- mstr-1 (AN1-type domain-containing protein)
- lir-2 (C2H2-type domain-containing protein)
- zgpa-1 (Zinc finger CCCH-type with G patch domain-containing protein)
- Y37F4.6 (C2H2-type domain-containing protein)
- npax-2 (Paired domain-containing protein)
- C27A2.7 (C2H2-type domain-containing protein)
- Y57A10A.31 (RING-type domain-containing protein)
- F43H9.3 (Poly(A) RNA polymerase mitochondrial-like central palm domain-containing protein)
- C04F5.9 (C2H2-type domain-containing protein)
- ztf-3 (C2H2-type domain-containing protein)
- ccch-5 (C3H1-type domain-containing protein)
- Y48G9A.11 (C2H2-type domain-containing protein)
- znf-598 (RING-type E3 ubiquitin transferase)
- F54G2.2 (pseudo)
- znf-782 (C2H2-type domain-containing protein)
- K10B3.5 (C2H2-type domain-containing protein)
- Y34D9A.7 (PSP domain-containing protein;PSP proline-rich domain-containing protein)
- fezf-1 (C2H2-type domain-containing protein)
- T10B5.10 (BED-type domain-containing protein)
- egc-2 (CCHC-type domain-containing protein)
- ccch-2 (C3H1-type domain-containing protein)
- Y34F4.3 (PAP-associated domain-containing protein)
- Y53G8AR.9 (C3H1-type domain-containing protein)
- H16D19.3 (C2H2-type domain-containing protein)
- ztf-26 (C2H2-type domain-containing protein)
- zfp-1 (Zinc finger protein zfp-1)
- ztf-7 (Zinc finger protein ztf-7)
- pat-9 (C2H2-type domain-containing protein;Zinc finger protein pat-9)
- F52B5.7 (C2H2-type domain-containing protein)
- znfx-1 (NFX1-type zinc finger-containing protein 1 homolog)
- ZK546.5 (C2H2-type domain-containing protein)
- sprp-4 (C2H2-type domain-containing protein)
- pqm-1 (Zinc finger transcription factor pqm-1)
- spr-4 (Suppressor of presenilin protein 4)
- scrt-1 (C2H2-type domain-containing protein)
- Y17G7B.22 (C2H2-type domain-containing protein)
- F57C9.4 (C2H2-type domain-containing protein)
- hgrs-1 (Hepatocyte growth factor-regulated tyrosine kinase substrate)
- ztf-6 (Zinc finger protein ztf-6)
- pzf-1 (Paired zinc finger protein 1)
- ccch-1 (C3H1-type domain-containing protein)
- ZK632.11 (uncharacterized protein)
- let-391 (C2H2-type domain-containing protein)
- T22C8.3 (C2H2-type domain-containing protein)
- Y116A8C.19 (C3H1-type domain-containing protein)
- R10E4.11 (C2H2-type domain-containing protein)
- gldi-8 (C2H2-type domain-containing protein)
- row-1 (C2H2-type domain-containing protein)
- Y116A8C.20 (C3H1-type domain-containing protein)
- F07E5.5 (CCHC-type domain-containing protein)
- ztf-15 (C2H2-type domain-containing protein)
